Organism: Homo sapiens
Source: DisGeNET, all sources
Class: Neoplastic Process

Score 0.3 or more (147):
- TP53 (tumor protein p53)
- CDKN2A (cyclin dependent kinase inhibitor 2A)
- MYC (MYC proto-oncogene, bHLH transcription factor)
- TERT (telomerase reverse transcriptase)
- GNMT (glycine N-methyltransferase)
- PPARA (peroxisome proliferator activated receptor alpha)
- TGFA (transforming growth factor alpha)
- IGF2 (insulin like growth factor 2)
- FHIT (fragile histidine triad diadenosine triphosphatase)
- KRAS (KRas proto-oncogene, GTPase)
- NR1H4 (nuclear receptor subfamily 1 group H member 4)
- APC (APC regulator of Wnt signaling pathway)
- ASNS (asparagine synthetase (glutamine-hydrolyzing))
- CTNNB1 (catenin beta 1)
- STAT3 (signal transducer and activator of transcription 3)
- TNF (tumor necrosis factor)
- TNFSF10 (TNF superfamily member 10)
- CCND1 (cyclin D1)
- NFE2L2 (NFE2 like bZIP transcription factor 2)
- MALAT1 (metastasis associated lung adenocarcinoma transcript 1)
- PPARG (peroxisome proliferator activated receptor gamma)
- IL2 (interleukin 2)
- AHR (aryl hydrocarbon receptor)
- IFNA1 (interferon alpha 1)
- JUN (Jun proto-oncogene, AP-1 transcription factor subunit)
- ANXA2 (annexin A2)
- CYP2E1 (cytochrome P450 family 2 subfamily E member 1)
- HGF (hepatocyte growth factor)
- NR1I3 (nuclear receptor subfamily 1 group I member 3)
- HULC (hepatocellular carcinoma up-regulated long non-coding RNA)
- ANXA7 (annexin A7)
- ATP7B (ATPase copper transporting beta)
- BRAF (B-Raf proto-oncogene, serine/threonine kinase)
- RAF1 (Raf-1 proto-oncogene, serine/threonine kinase)
- SCD (stearoyl-CoA desaturase)
- IFT88 (intraflagellar transport 88)
- NEAT1 (nuclear paraspeckle assembly transcript 1)
- MIR29A (microRNA 29a)
- ATF3 (activating transcription factor 3)
- CDKN1B (cyclin dependent kinase inhibitor 1B)
- MAPK14 (mitogen-activated protein kinase 14)
- ESR1 (estrogen receptor 1)
- FOSB (FosB proto-oncogene, AP-1 transcription factor subunit)
- GSTM1 (glutathione S-transferase mu 1)
- HCFC1 (host cell factor C1)
- HRAS (HRas proto-oncogene, GTPase)
- OAT (ornithine aminotransferase)
- PTPRO (protein tyrosine phosphatase receptor type O)
- SLC2A1 (solute carrier family 2 member 1)
- TCF4 (transcription factor 4)
- TOP1 (DNA topoisomerase I)
- NDRG1 (N-myc downstream regulated 1)
- SNX10 (sorting nexin 10)
- DACT2 (dishevelled binding antagonist of beta catenin 2)
- NAT2 (N-acetyltransferase 2)
- ABL1 (ABL proto-oncogene 1, non-receptor tyrosine kinase)
- ANXA4 (annexin A4)
- APCS (amyloid P component, serum)
- CCNH (cyclin H)
- CHN2 (chimerin 2)
- CIDEA (cell death inducing DFFA like effector a)
- CCR4 (C-C motif chemokine receptor 4)
- CPT1B (carnitine palmitoyltransferase 1B)
- CRABP1 (cellular retinoic acid binding protein 1)
- CSF2 (colony stimulating factor 2)
- CSF3 (colony stimulating factor 3)
- EFNB2 (ephrin B2)
- GJB1 (gap junction protein beta 1)
- GPC3 (glypican 3)
- GPX2 (glutathione peroxidase 2)
- GPX3 (glutathione peroxidase 3)
- GRIK2 (glutamate ionotropic receptor kainate type subunit 2)
- HIF1A (hypoxia inducible factor 1 subunit alpha)
- HMOX1 (heme oxygenase 1)
- IL12A (interleukin 12A)
- IL12B (interleukin 12B)
- ITIH1 (inter-alpha-trypsin inhibitor heavy chain 1)
- KRT8 (keratin 8)
- KRT18 (keratin 18)
- LTF (lactotransferrin)
- MYO5B (myosin VB)
- SLC11A2 (solute carrier family 11 member 2)
- SERPINE1 (serpin family E member 1)
- ABCB1 (ATP binding cassette subfamily B member 1)
- PLS1 (plastin 1)
- PRKCE (protein kinase C epsilon)
- PSMA4 (proteasome 20S subunit alpha 4)
- PTEN (phosphatase and tensin homolog)
- PTGS2 (prostaglandin-endoperoxide synthase 2)
- SIX3 (SIX homeobox 3)
- SRMS (src-related kinase lacking C-terminal regulatory tyrosine and N-terminal myristylation sites)
- TOP2A (DNA topoisomerase II alpha)
- TRIO (trio Rho guanine nucleotide exchange factor)
- UGDH (UDP-glucose 6-dehydrogenase)
- XPA (XPA, DNA damage recognition and repair factor)
- XPC (XPC complex subunit, DNA damage recognition and repair factor)
- BAP1 (BRCA1 associated deubiquitinase 1)
- HERC3 (HECT and RLD domain containing E3 ubiquitin protein ligase 3)
- LARGE1 (LARGE xylosyl- and glucuronyltransferase 1)
- PTER (phosphotriesterase related)
- NCOR1 (nuclear receptor corepressor 1)
- TNK2 (tyrosine kinase non receptor 2)
- FST (follistatin)
- CGREF1 (cell growth regulator with EF-hand domain 1)
- YIF1A (Yip1 interacting factor homolog A, membrane trafficking protein)
- ESM1 (endothelial cell specific molecule 1)
- TTC39A (tetratricopeptide repeat domain 39A)
- WSCD1 (WSC domain sialate O sulfotransferase 1)
- NUDCD3 (NudC domain containing 3)
- EXOSC2 (exosome component 2)
- DICER1 (dicer 1, ribonuclease III)
- HEBP2 (heme binding protein 2)
- PHGDH (phosphoglycerate dehydrogenase)
- TOX3 (TOX high mobility group box family member 3)
- SLC40A1 (solute carrier family 40 member 1)
- ZDHHC2 (zDHHC palmitoyltransferase 2)
- NOP16 (NOP16 nucleolar protein)
- ASH1L (ASH1 like histone lysine methyltransferase)
- DPP10 (dipeptidyl peptidase like 10)
- TRMT11 (tRNA methyltransferase 11)
- CLSTN2 (calsyntenin 2)
- DDX54 (DEAD-box helicase 54)
- CCDC134 (coiled-coil domain containing 134)
- PDRG1 (p53 and DNA damage regulated 1)
- RTP3 (receptor transporter protein 3)
- HSDL2 (hydroxysteroid dehydrogenase like 2)
- MACIR (macrophage immunometabolism regulator)
- EGLN3 (egl-9 family hypoxia inducible factor 3)
- WDR17 (WD repeat domain 17)
- DCD (dermcidin)
- TMEM132D (transmembrane protein 132D)
- ABTB3 (ankyrin repeat and BTB domain containing 3)
- SNHG11 (small nucleolar RNA host gene 11)
- MACROD2 (mono-ADP ribosylhydrolase 2)
- SLC38A9 (solute carrier family 38 member 9)
- LINGO2 (leucine rich repeat and Ig domain containing 2)
- TTLL9 (tubulin tyrosine ligase like 9)
- PRICKLE2 (prickle planar cell polarity protein 2)
- ADAMTS17 (ADAM metallopeptidase with thrombospondin type 1 motif 17)
- HIGD2A (HIG1 hypoxia inducible domain family member 2A)
- FLCN (folliculin)
- STAC3 (SH3 and cysteine rich domain 3)
- NUDT7 (nudix hydrolase 7)
- GADL1 (GAD like acidic amino acid decarboxylase 1)
- ZSCAN22 (zinc finger and SCAN domain containing 22)
- SPATA21 (spermatogenesis associated 21)
- ACOT1 (acyl-CoA thioesterase 1)

Score 0.1 to 0.3 (109):
HNF4A CASP3 MET FOXM1 AKR1B1 COL18A1 PCNA SRSF1 CADM1 MIR145 MIR25 FAS CASP8 CCNE1 DNMT1 DNMT3A G6PD IL10 SMAD2 PLAU PTK2 SKP2 HNF1A RGN CARM1
SAV1 APRT CASP9 CDKN1A CTSB ENG HNRNPA2B1 IL6ST ABCB4 ABCC3 GMPS TXNIP IQGAP2 ING3 MIR93 A2M ABCA1 AKT2 ALDOC ASIP C3 CAD CAPN3 CDK1 CDH1
CSK CTSL DNMT3B LPAR1 EP300 FTH1 GC GJB2 HNRNPD HPRT1 INSR SMAD4 MCM7 MECP2 MME MT-CO1 MT-ND5 NFE2L1 PFAS POLG PPAT SHC1 SRF TEK TFRC
TGFBR2 VAV1 XDH MTHFD2 FOXP1 UACA PPP1R9A HAMP SLC66A3 ACOT12 MCM9 MIR106B MIR18A MIR181C MIR195 MIR96 AFP AKT1 ALB BCL2 CD44 EGFR EPCAM PIK3CA PIK3CB
PIK3CD PIK3CG SLC5A5 VEGFA PROM1 DLC1 YAP1 MIR122 MIR21

Score below 0.1, mostly text-mined (1393):
MAPK1, TGFB1, THY1, EPHB2, IL6, MT-CO2, SIRT1, MIR34A, E2F1, GABPA, GRN, PKM, ADAM17, DYNLL1, DLEC1, IL24, MIR221, DNLZ, HOTAIR, MTCO2P12, ARHGAP1, ICAM1, IFI27, SPP1, HMGA2,
MTDH, MIR146A, ALDH2, ANPEP, BMI1, EZH2, HSPA5, CXCL8, MAPK8, PSMD9, PSMD10, TFDP1, SPHK1, ZNRD2, DCTN6, KLRK1, TBC1D9, TRIB2, TMED7, MEG3, NANOG, PNPLA3, TICAM2, MIR155, TMED7-TICAM2,
KLRC4-KLRK1, H3P23, CDK2, MTOR, GPT, HDAC2, HFE, HK2, IFNA13, KDR, LDHA, MAT1A, MAT2A, MCL1, MDM2, MMP2, MMP9, MTHFR, PDCD1, PHB1, PRKAA1, PRKAA2, PRKAB1, MAPK3, ROS1,
SOX2, TAFAZZIN, XRCC1, AXIN2, HDAC3, SQSTM1, NHERF1, GOLM1, GASAL1, MIR15A, MIR200A, MIR27A, MIR375, COMMD3-BMI1, H3P10, ACHE, JAG1, ALCAM, ARR3, CASR, CAV1, RUNX3, CCK, CEACAM5, CKS1B,
CXADR, AKR1C2, EGF, FGR, FOXO1, GSTP1, HMGB1, FOXA1, HSPB1, HSPB2, DNAJB1, IGF1, IGF1R, JAK1, LCN2, MEF2D, NOTCH1, PAEP, REG3A, PRKN, PLK1, POU5F1, PRKAR1A, MAP2K7, PTPN11,
SATB1, SERPINB3, SPG7, STK11, TBX3, TLR4, TWIST1, OGT, BECN1, NR1I2, MBD2, HSPB3, HGS, TRIM13, NCOA2, PPARGC1A, DKK1, USP22, SETD2, CD274, SIRT7, SIRT6, NDRG2, GAS5, FSD1,
MUL1, FSD1L, STARD13, CBLL2, MIR7-3HG, MIRLET7B, MIR148A, MIR203A, MIR214, MIR22, MIR33A, MIR424, MIR449A, POU5F1P3, POU5F1P4, UCA1, CXADRP1, CCR2, LOC110806263, ACAT1, PARP1, GRK2, XIAP, AQP5, AR,
ASL, ASPH, ATM, BAX, BSG, CALD1, CCNB1, CD34, CD151, CDKN3, CEBPA, CEACAM3, CEACAM7, CREB1, CCN2, DCN, NQO1, DPYD, EGR1, CTTN, EPAS1, EPHA3, EPHB6, FAH, PTK2B,
FASN, FBP1, FGFR4, FOXO3, FLT4, FN1, FOS, GAPDH, GATA4, GCK, GGT1, GH1, GJA1, GTF2H1, HDAC1, HLA-A, HMGA1, HNRNPA1, HSD17B4, HSPA9, HSPG2, IFNG, IGFBP3, CXCR2, IL17A,
ILF2, JAK2, JUNB, CD82, KISS1, KLRC1, LGALS3BP, MARCKS, MXD1, SMAD3, SMAD7, KITLG, CXCL9, MKI67, MST1, MUC1, MYCN, NOTCH3, PBX3, PDGFRA, SERPINA1, PIN1, PLXNB1, POMC, PSG2,
PTBP1, PTGER3, PLAAT4, RDX, RECQL, RELA, RFC1, RPL29, CLIP1, CCL2, SFPQ, SHMT2, SLC5A2, SOAT1, SOD2, SRC, ST13, AURKA, ZEB1, TLR1, TM4SF4, HSP90B1, TTK, UGT2B7, VCAM1,
CLIP2, XPO1, ZFP36, CXCR4, AIMP2, SLC7A5, AXIN1, NR0B2, RASAL1, CUL4A, AKR1C3, IRS2, RIPK1, TNFRSF6B, TNFRSF10B, TNFRSF10A, KAT2B, FUBP1, SPAG9, UNC119, ABCG2, GDF15, APOBEC3B, PCLAF, ZEB2,
MFN2, FGF19, SRA1, DNM1L, NR1H3, MSLN, SPRY2, CPQ, KAT5, NPC2, POSTN, KHDRBS1, CELF1, HPSE, PRDX3, WWP2, ZHX2, RPIA, TPX2, KDM1A, SULF1, CBX5, PES1, SUZ12, SRRM2,
SMUG1, NUP62, WWTR1, TIAM2, NUPR1, LATS2, RBMS3, HPGDS, ATAD2, STOML2, FOXP3, MLXIPL, DCTN4, CPA4, NUSAP1, YTHDF2, METTL13, XAF1, LAPTM4B, YOD1, METTL3, PNO1, AKR1B10, CIAPIN1, SMURF1,
SALL4, ALX4, VSIR, HHIP, TET1, SPRTN, MAK16, SPZ1, CDCA5, SLCO6A1, APOBEC3A, FOXK1, IFNL3, GSTK1, MIR10B, MIR125A, MIR137, MIR149, MIR152, MIR15B, MIR182, MIR183, MIR199A1, MIR199A2, MIR204,
MIR222, MIR302A, MIR30A, MIR34B, MIR338, MIR346, MIR372, MIR378A, MIR490, MIR499A, MIR503, MIR483, GGTLC5P, MIR544A, HNRNPA1P10, MIR590, GGTLC3, GGT2P, GGTLC4P, MIR675, MIR300, MIR216B, MIR885, MIR1247, HOTTIP,
MICA, APOBEC3A_B, LNCNEF, PERCC1, SERPINA3, ABO, ACACA, ACADL, ACOX1, ACTB, ACTG1, ACTG2, ACVRL1, ACYP2, ADAM10, ADAR, ADARB1, ADH1C, ADORA2B, ALDH1A1, ALPP, BIN1, ANGPT2, ANXA1, ANXA3,
ANXA5, ANXA6, APEX1, BIRC3, APOE, AQP9, AREG, ARF6, RHOA, ARNT, STS, ARSF, SERPINC1, ATF4, ATHS, ALDH7A1, ATR, ATRX, BAG1, BCAT1, BCHE, BCL2A1, BGLAP, CEACAM1, BLVRA,
BMP2, BMP4, BMPR1A, BMPR2, FOXL2, BTF3P11, BTG1, VPS51, GAS8-AS1, LDLRAD4, DDR1, CALML3, CAMK4, CAPN6, CASP4, CCNA2, CD5L, CD14, CD19, CD80, CDH17, CDK4, CEBPB, CEBPD, CHD4,
AKR1C4, CHEK1, CHI3L1, CHUK, CIRBP, CLU, CLIC1, CCR7, COMT, CLDN3, CLDN7, CPS1, CPT1A, ATF2, CRK, CRMP1, CRYZ, CSE1L, VCAN, CTAG1B, CTBS, CTLA4, CTNND1, CYP1B1, CYP2B6,
CYP2C9, CYP2D6, CYP17A1, CYP19A1, DGKQ, DAPK1, AKR1C1, DDX3X, DHX9, DECR1, DEFB1, CFD, DIO3, DLD, DPP4, DPYS, DVL1, E2F2, ECHS1, EDNRA, EDNRB, EIF2S1, EIF2S3, EIF4E, ELANE,
ELK1, ELK3, ENO1, ENSA, EPS8, ERBB2, ERCC2, ERG, ESR2, ESRRA, ESRRG, F2, FABP4, ACSL1, FER, FGA, FHL1, FHL2, FHL3, FOXC1, FOLR1, FOLR2, GATA1, GATA3, GDF2,
GEM, GLI1, GLI2, GLI3, GLUL, GP1BA, XCR1, CXCR3, GPER1, GRM5, GRP, GSR, GSTA3, GSTT1, H2AZ1, CFH, HGFAC, HIC1, HK1, HLA-DRB1, HLA-DRB4, HLF, HMBS, HMGB3, HMGCR,
HMGCS2, NR4A1, FOXA2, HNRNPC, HNRNPK, HNRNPU, HOXA7, HOXA10, HOXA13, HPD, HPR, AGFG1, HSF1, HSPA1B, HSPA4, HTC2, ID1, IDH1, IDH2, IDUA, IFNB1, IGF2R, IGFBP1, IL1A, IL2RA,
CXCR1, ILK, IRS1, ITGA2, ITGA7, JUND, KIR3DL1, KIT, KPNA2, KRT6A, KRT10, KRT19, STMN1, LDLR, LEP, LEPR, LGALS1, LGALS9, LMNB1, LOX, SMAD1, MAFG, MAGEA1, MAN2A1, MBL2,
MEN1, MFAP1, MGMT, MLH1, MAP3K10, FOXO4, MMP14, MNT, MPL, MPO, MPP1, MPST, MRC1, ABCC1, MSH2, MSI1, MT1H, MTR, MTRR, MUC4, MUTYH, GADD45B, MYLK, NASP, NBN,
NCK1, NEDD4, SEPTIN2, NEDD9, NEK2, NF2, NFKB1, NFKBIA, GNE, NME1, NONO, NPM1, NRAS, NUP98, ODC1, OGG1, TNFRSF11B, OPRM1, ORM1, OSM, P4HB, PEBP1, PRDX1, PCK1, PCK2,
PDCD2, PDE6D, PDGFRB, PDK1, PDK4, ENPP2, SERPINF1, ATP8B1, PFKM, PGF, PGK1, PGM5, PHKB, PIM1, PIK3R1, PLEC, PRRX1, POLE, POLR2E, POU2F1, PPOX, PPP2R3A, PRKCI, MAPK6, MAP2K1,
MAP2K3, PRL, PSMD4, PSMD12, PTMA, PTMAP4, NECTIN2, PYCR1, RAC1, RALA, RAN, RAP1A, RARA, RARB, RASA1, RASA2, KDM5A, RET, RHEB, RHO, RIT1, RNASE3, ROBO1, RPA1, RPE,
RPS27, RRBP1, S100A6, S100B, SAFB, ACSM3, SARS1, SERPINB4, SCT, SCTR, CCL20, CXCL11, XCL1, SDC1, CXCL12, SELP, SELENOP, SHBG, SHH, ST6GAL1, SLC2A4, SLC3A2, SLC10A1, SLC19A1, SLC22A1,
SLPI, SMARCA1, SMARCA4, SMPD1, SUMO3, SUMO2, SNAI1, SNCG, FSCN1, SORD, SOX1, SOX4, SOX10, SP1, SPINK1, SRD5A2, SRY, TRIM21, STAT5A, STAT5B, STIM1, SULT1A3, SYCP1, SYT1, TAGLN,
TARBP1, TAT, TBCA, TBL1X, HNF1B, TCF7L2, PPP1R11, PRDX2, TMBIM6, TERF2, TFCP2, NR2F2, TGFB2, TGFBR1, TIMP1, TIMP2, TIMP3, TJP1, TLN1, TMSB4X, TNFRSF1A, TPM3, TPO, TPT1, TRAF2,
TRAF3, TRAF6, TRO, TSG101, TSPY1, TTR, TXNRD1, SUMO1, UCN, UCP1, UGP2, UQCRB, UTRN, VDAC1, VDR, VHL, VRK1, WEE1, WT1, XRCC3, XRCC4, XRCC5, ZFX, ZIC2, ZBTB16,
ZNF148, ZMYM2, ZNF224, PAX8, MANF, DEK, TFPI2, ADAM12, CUL5, NCOA3, TAM, CHAF1B, AKAP17A, ARID1A, TRRAP, FZD6, H3C1, H3C4, H3C3, H3C6, H3C11, H3C8, H3C12, H3C10, H3C2,
MAD1L1, PLA2G6, SLC25A11, SPOP, TAGLN2, GNPAT, DYRK2, CUL3, KLF11, RAE1, RGS5, MAP4K3, PPFIA1, PIK3R3, PARG, ENC1, IKBKG, LGR5, DENR, KMO, AKR7A2, RUVBL1, NCOA1, NUMB, TNKS,
EIF3I, PEA15, MARCO, TRADD, TNFRSF25, EED, RNGTT, TNFSF13, ADAM9, FADD, DLK1, TRIM24, IQGAP1, SOCS2, CFLAR, CCN6, IER3, EIF2B5, EIF2S2, AP1M1, BTRC, H3C7, P4HA2, SOCS3, TM4SF5,
PKD2L1, PRC1, CLDN1, DIRAS3, LDB2, LATS1, SLC16A3, CCNE2, EXO1, PCSK7, XPR1, NOLC1, PTTG1, MAPKAPK2, PIWIL1, TRIP10, PPIG, KL, ADIPOQ, RECQL4, GRAP2, NTN1, NCR1, GGPS1, FHL5,
PCYT1B, TBPL1, CHD1L, KIF20B, WTAP, AKAP12, NUP155, ISG15, SOCS5, KDM4A, DCAF1, HDAC9, HDAC4, MAML1, NUAK1, CLEC2B, RBX1, HNRNPDL, AKT3, NR2E3, HDAC6, TROAP, CHAF1A, SMC4, GJC1,
ABCB6, ACTR3, ARL4C, LRPPRC, TRAP1, BCAP31, PSMD14, GDF11, CD96, SF3B4, RAMP3, LILRB2, RTN3, CITED2, RACK1, PEMT, NDC80, LAMTOR5, SIVA1, AHSA1, SLCO1B1, TRIM3, IGF2BP1, CAMKK2, CXCR6,
CTCF, PLK4, MAP3K2, NES, PLK2, CCL27, LYVE1, GADD45G, EHMT2, SPIN1, APOBEC2, ATF7, OGFR, UBE2C, CD160, ZWINT, HHLA2, PTP4A3, NUDT6, STRAP, RASSF1, ANXA10, POLG2, PADI2, SLCO2B1,
ACOT7, CBX3, OIP5, CRIPTOP6, MORC2, CARD8, ATF6, SCAP, SEPTIN6, LARP4B, SASH1, SYNE1, SIRT5, SIRT4, NCS1, KCNH4, GRIP1, BRD4, RBFOX2, KLHDC2, DAPK2, SNHG1, TRIM29, SLC7A11, SH3BP4,
RAD54B, PRDX5, FBXL2, LETMD1, RNF19A, CLIC4, SAMHD1, KRT23, ATRNL1, POLDIP2, PRPF31, ZBTB20, PHF19, B3GAT3, VPS33B, SLC17A5, LAT, SND1, B9D1, BBC3, DKK4, DKK3, DKK2, PDCD4, PDLIM3,
RABGEF1, MAT2B, IGHVIV-44-1, TMEM176B, TMOD3, OSGIN1, NOX4, IL22, GEMIN4, PCA3, DERL2, NDUFA13, CRYL1, ANGPTL4, CHCHD2, LEF1, VRK3, IER5, PLAC8, TNFRSF12A, TRPV2, AMOTL2, MAGEC2, UFC1, DTL,
ANAPC11, GDE1, MED15, ZFR, NLK, WWOX, RTEL1, TM6SF2, MBD3, FXYD5, DUOX1, PPIL3, TREM1, TERF2IP, RIN2, MIEF1, UGT1A7, UGT1A9, UGT1A1, CDHR2, SYTL2, TEX10, NSD3, YTHDF1, SARS2,
PINX1, MARCHF1, ANO1, MSTO1, MAP1S, NAT10, YY1AP1, VPS53, DRAM1, TMEM176A, RBM38, PLXNA3, ASAP3, SLC39A4, DEPDC1, NLRP2, URGCP, BTBD7, OGDHL, CAND1, PBK, ZNF395, ACSS2, SULF2, TEX11,
RNF17, CCL28, SPHK2, FSTL5, TCIM, PSMG2, CHPT1, SLC12A9, ACKR3, TIGAR, PLXDC1, AICDA, RAB22A, BIRC6, MAVS, XPO5, HACE1, JCAD, USP28, CIP2A, SFMBT2, GPR107, GATAD1, CTDSP1, RPRD1B,
SCPEP1, APOBEC3G, GOLPH3, NCAPG, XPO4, ARHGAP9, MTMR14, CSMD1, CLEC7A, GORASP1, FNDC3B, ETNPPL, PCDH20, MRPS5, MRPL38, PINK1, RTN4R, MARCKSL1, WNK1, CENPM, AHNAK, ELOVL6, MMEL1, EPS8L3, CERS4,
HMBOX1, GALNT14, TIPE2, SUV39H2, LIN28A, HAND2-AS1, VASH2, CPSF7, HDAC11, DHDDS, PDZD7, WLS, SVEP1, CEBPA-DT, ASRGL1, PREX2, CPEB4, SRCIN1, DUSP16, MOB2, MAGED4B, TXNDC5, MAP1LC3B, NUAK2, SLCO5A1,
SHARPIN, KIF18A, TCF7L1, CDCA3, TLN2, SESN2, MARVELD1, ZNF484, LOXL4, SETD3, RPAIN, ACRBP, AFAP1L2, KISS1R, RNASE7, USP30, RIOX2, HAVCR2, MASTL, UBASH3B, NKD1, WNT3A, KCNK17, SLC25A21, PYGO2,
IL33, DEPDC7, GGTLC1, MTG1, TP53INP1, CYTOR, CMTM7, NLRP3, CYGB, VASN, ZNF689, TOP1MT, MRGPRF, THEM4, GTSF1, MSI2, OSCP1, KLF17, DIS3L2, KCNH8, CKS1BP7, FUNDC1, BRI3BP, PRICKLE1, E2F7,
GSC, SPC24, RNF187, LRATD1, TMEM74, DEUP1, ARID2, TIGD1, ALG1L1P, MPEG1, LTO1, OTUD1, ZEB1-AS1, HOXA11-AS, GPC2, CTAG1A, TMEM9, SERPINA11, TIPRL, SLC13A5, DLX6-AS1, SACK1H, SCARA5, MT1DP, ABCB5,
RSPO2, ACTBL2, H3P44, PCNAP1, IRF2BP2, NDUFS7, NCR3LG1, ASPG, TMEM82, LIN28B, ZCCHC13, ST20, HAGLR, MIRLET7C, MIR107, MIR10A, MIR126, MIR150, MIR185, MIR186, MIR196A1, MIR196A2, MIR199B, MIR20A, MIR205,
MIR210, MIR181A1, MIR217, MIR219A1, MIR224, MIR23A, MIR23B, MIR24-2, MIR26B, MIR27B, MIR29C, MIR30D, MIR31, MIR32, MIR320A, MIR99A, MIR17HG, POTEKP, MIR330, MIR340, MIR342, MIR370, MIR373, CISD2, MIR382,
DUXAP9, MIR429, MIR448, MIR363, MIR20B, MIR433, MIR451A, MIR409, MIR410, MIR493, MIR193B, MIR498, MIR525, MIR500A, MIR506, MIR486-1, POTEM, SNHG6, PURPL, CRNDE, MIR421, MIR589, MIR608, MIR613, MIR637,
MIR639, MIR92B, MAFIP, TSPY3, MAGED4, MIR454, MIR766, CDKN2B-AS1, MIR665, MIR374B, MIR920, MIR935, MIR543, MIR760, ACTA2-AS1, CD24, TSPY10, MIR1258, MIR1307, MIR1228, BAALC-AS1, MIR3664, LUCAT1, THORLNC, LINC00665,
SNHG16, MINCR, GMDS-DT, HEIH, LINC00554, ZNF385D-AS2, LINC-ROR, LINC00210, ROR1-AS1, PCBP2-OT1, LOC102724197, TP53COR1, WSPAR, CCEPR, LOC108004545, CNE-2, MAPK6-DT, LNCARSR

Disease: Malignant neoplasm of liver
UMLS: C0345904
